Bluetongue virus (serotype 10 / American isolate): curated Gene Ontology annotations
Source: UniProt-GOA
Evidence codes: EXP inferred from experiment

ATP hydrolysis activity (molecular function, GO:0016887)
- Segment-9 (Helicase VP6-A): enables, EXP PMID:9311795

host cell Golgi apparatus (cellular component, GO:0044177)
- Segment-10 (Non-structural protein P8): located in, EXP PMID:27538435; located in, EXP PMID:15292261

host cell plasma membrane (cellular component, GO:0020002)
- Segment-10: located in, EXP PMID:1654377; located in, EXP PMID:15292261
